Gene list: VB neuron(WBbt:0005336)
Species: Caenorhabditis elegans
Database: WormEnrichr library Anatomic Associations WormBase 2018
Set type: genes associated with an anatomical structure

Genes (52):
acc-4, ace-2, acr-12, acr-14, acr-15, acr-2, acr-5, bnc-1, ceh-12, cfi-1, cho-1, crim-1, dbl-1, del-1, efl-3, exc-7, F08G12.1, F55C12.4, fmi-1, glr-4, gpr-158, inx-12, inx-3, lgc-35, lgc-46,
lin-11, mec-12, nanp-1, nlp-21, nssp-84, pag-3, plr-1, ptl-1, rig-6, rpy-1, srab-4, sto-4, syg-1, tba-1, tig-2, trp-1, twk-7, unc-17, unc-3, unc-32, unc-40, unc-6, unc-63, unc-7, unc-77,
unc-8, unc-9
